Maraba virus matix (gene: M)
Homo sapiens, Enrichr library Virus-Host PPI P-HIPSTer 2020

Set type: human proteins that interact, or are predicted to interact, with a virus or viral protein
Resource: http://phipster.org/

Genes (13):
BAG3 ELAVL1 GRB2 SFN SRC STAT1 STAT3 YWHAB YWHAE YWHAG YWHAH YWHAQ YWHAZ
